Phenotype: Atrioventricular reentrant tachycardia
Species: Homo sapiens
Database: Human Phenotype Ontology gene annotations
Description: Accessory pathway-related atrioventricular reentrant tachycardia (AVRT) involves an abnormal electrical conduction of the accessory pathway. The accessory pathway connecting impulses between the atrium and the ventricle can be seen at any site in the AV groove.
Identifier: HP:0011717
Synonyms: AV nodal reentry tachycardia
Parent terms: is a AV nodal tachycardia

Genes with this phenotype in their diseases (1):
- TTN (titin): early-onset myopathy with fatal cardiomyopathy (OMIM:611705, 1/5)
